Gene set: GOBP_POSITIVE_REGULATION_OF_NON_MOTILE_CILIUM_ASSEMBLY
Species: Homo sapiens
Database: MSigDB 2026.2.Hs, GO biological process
Description: positive regulation of non-motile cilium assembly
Exact source: GO:1902857

Members (5):
HAP1, SEPTIN7, WRAP73, SEPTIN9, CEP135
